Organism: Homo sapiens
Source: TFLink, small- and large-scale evidence (part 4 of 4)

Targets, continued:
MIPOL1, THAP3, ZNF501, PRR15L, PEBP4, PCDH1, MORC3, MTHFS, ADNP2, OR2AT4, ZNF860, FLNA, KLHL26, USP15, ZNF850, RASSF3, NOP9, ADORA1, SCYL1, HUS1B, SCAF1, GCSH, ECM1, LPIN3, UBE2K,
CYP4F2, COL20A1, HSD17B12, KYAT3, TMEM97, NCAM1, MRPL54, SLC67A1-AS, AAK1, SOHLH2, ZNF713, REV3L, PSMB5, TM2D3, TBX18, CDK9, MAP3K10, TXNDC12, DMXL1, SOX18, NOP53, CSNK1D, COG5, C1orf35, AMMECR1,
S100PBP, RPL3, PLK2, SIK3, FOSL2, CIITA, EIF3A, TBL3, USP25, FZD7, BLTP3B, GPALPP1, P4HA2, CCDC110, RXRG, APOBEC3D, EPS15L1, RBM17, PRSS23, ZNF160, BAALC, UVSSA, LZIC, PLOD1, DNAI4,
CPAP, IGSF3, GRSF1, ZRANB2, RNASE11, NTRK1, CADM2, PRDX6, RAB31, NHLRC2, MRPS6, ELAPOR2, NUP160, SLC25A22, PROSER1, FBXW9, RAB35, PANX1, MYO18A, STT3A, PRDM9, RNMT, NUB1, SNX21, PSMA7,
MYH7B, RIOK2, SHISA9, NDUFAF4, LIPA, PRKD3, ALG3, RTN4IP1, STIM2, PYCR3, OS9, SLC22A14, LYSMD2, DNAJC15, POLR1A, HYAL3, PEBP1, DNAJB9, ACE, RPS28, JAKMIP1, APPL2, TSC2, EPB41L2, VRTN,
DRC9, MTNAP1, TRBV30, LRRC28, ARL2-SNX15, KLHL35, BTG1, ANKRD40CL, TMEM248, DYNLT4, EIF3M, IDH3A, ARID4B, CR2, ALG2, LAYN, HSD11B1L, SLC1A4, ITGA6, KDM1A, CDK6, ETF1, CDADC1, CBR1, DOP1B,
SIGIRR, IGSF10, DMAC2, ATP5MF-PTCD1, F5, SERPINA11, ADAMTS3, IGFN1, CLK3, SYDE2, ODR4, ADCY1, AQP5, B3GNT7, HOXD10, GRIA2, CEP131, AGBL5, RTN4, CD68, PATJ, SLC12A9, ZNF398, DCDC2, SIPA1L1,
TUBB, ZNF141, CDC42BPB, NRIP3, PCYOX1, EEIG2, NCOA3, RSPH6A, RASA4, MTO1, NEDD4L, KCNMB4, DIP2C-AS1, PLK3, DKC1, CHMP7, KLHL25, ARL15, IFRD1, NELL2, SLC47A1, NRSN2, SECTM1, HMOX2, HSPA1A,
PTTG1IP, GTF2B, CA14, GDPGP1, MGST2, HSD17B11, ATP5F1A, PPAN, GLO1, LBP, ACTL6B, RRP12, ARAP2, CINP, SEC22C, REXO5, SERPINA12, MDN1, SIRPA, ZBTB18, BTK, MAFF, DPH6, IGBP1, ZNF35,
PI16, GRK5, FAM111B, CACNA1H, PHKG1, ORC1, AKT2, TOP2B, TUBB4A, SNAPC3, HSD17B1, SACK1C, PLEKHM1, SLC24A4, DKK1, AP2M1, ZNF827, TMEM175, NPB, RBM34, ZNF7, IQGAP2, ZNF20, KLHDC2, TRAV30,
PARP16, ZBTB45, ZNF518B, PTGDS, TBC1D22A, MEF2D, ARHGEF17, NOA1, FAM219B, CDK3, AHSA2P, SMAD6, PDCL2, ASXL2, ADCY7, STAMBP, ARHGAP29, MLXIP, ERBIN, RXYLT1, NT5C3B, TMEM256-PLSCR3, PLXNB2, XPO7, FAM13A,
CSMD2, OSBPL6, GET1, TMEM205, UHRF1, PAF1, CD69, TSPO2, ENTPD2, PSMD9, TESC, DUSP1, CRYGN, PRSS35, NDUFAF1, REEP6, LARS2, CLDN6, SCCPDH, TRDMT1, PNRC2, ZNF385C, C19orf81, OSBPL1A, OSGIN2,
RNF5, UNKL, CCDC38, TMEM45A, CTRL, SMCR8, DAD1, UCHL5, VWA5B2, TNKS2, ZNF789, PAQR7, RFC1, FFAR2, EXPH5, HOMEZ, ZNF48, KDF1, KLHL3, ZG16B, PRKAG3, ZBTB6, SYT11, SCAND1, SHLD3,
ATF2, NMT1, DDX25, ST3GAL2, DMKN, NT5DC4, ETV3, USP42, FOS, CDKN2D, SDC2, ZFP91-CNTF, CYB5D2, GCNT1, FIBP, SGTA, NOXO1, ASCC2, CD226, GBP2, GPX3, GPR83, ZNF692, OMA1, ZNF233,
PEX11G, IL6, ARID3A, CABP2, PPP2R3C, CDK5RAP2, ARHGAP11A, FAM120A, POMGNT1, DARS2, ING1, ZBTB3, SFT2D1, FGFR2, KIF16B, CLIC4, CCDC66, NPIPB2, PLEKHJ1, CCNK, TMEM214, FBXW2, MAGEC3, MTIF2, SLC6A8,
PRR36, MAP7D1, PDCL, PLA2G15, EPS8L1, LRCOL1, COQ6, RNF13, NAV2, PTGFRN, EPHA4, BKGD, TIAL1, TMX2, RECQL4, INVS, KLK15, RIN2, PTK7, ATP5IF1, PZP, WEE1, UTRN, INHBA, TRAPPC3,
TRIM68, ZBTB24, TDRD1, HK1, TRIP6, TXLNG, GJC1, RNASE1, ENPP1, CLDN15, C17orf107, ACTR3C, PLEKHA1, DPY30, BMP6, ACAD8, SLC43A2, ATP10A, SEPTIN7, LRRC15, ATP13A4, TRIM8, NECTIN1, RPL41, FLT3,
COL19A1, CIMIP5, ZHX1, MMP16, ZNF641, GCLM, TIMM29, AIG1, SFXN5, ZNF169, TXLNA, BACE2, MAML2, DDX59, TRMT10A, FBXO28, HADH, NFASC, PRPF38A, SHF, H2AC4, SPACA5, C20orf141, EPB41L3, ANKS6,
TSNARE1, CEP250, SAXO6, STAT2, ACTB, SPATA17, GSTM1, AP5S1, NUP98, PAQR9, EIF2AK2, GATA3, CDC16, ETFB, GMNN, MLX, AJAP1, FLCN, ZMPSTE24, RXFP1, GALK1, CHIC2, SIAH2, MMAA, ANKRD1,
ERP29, GRIA3, GLIPR1, TATDN1, GRAP2, SIKE1, RBM12, SEMA7A, GINS4, PLCB1, DCLRE1B, RIMS4, NSMF, CEP15, TSKU, KCNJ6, APOL3, IGFALS, NUDT1, NMD3, NUDCD2, TMA7, CLDN4, RAB6C, NABP2,
TFAP2A, ANKRD13C-DT, ATPAF1, NFYC, OSMR, KPNA5, PYGM, EPM2A, ZNF555, RNF170, HDAC4, KCMF1, SKIDA1, EIF5A2, SMARCC2, PRTFDC1, HIPK3, MANF, TOP6BL, CMC1, MINDY3, EEF2, ORC5, SYTL1, C1QTNF9B,
MUC4, GAN, FOCAD, SRP14, MSH5, CSGALNACT2, RASA3, FOXRED1, ZNF878, CAMSAP1, TRAF7, AADAT, ATP6V1D, SACM1L, CHORDC1, CBFA2T3, IFT172, NPTN, CRIPTO, ATG12, POLB, LYRM1, IDS, INPP5J, VEGFB,
PCCA, ECH1, MYC, TFCP2, PPM1H, UQCC6, HNRNPLL, OGT, COL27A1, PRM3, PPIF, MACO1, SOWAHB, SLC15A3, FBXO47, GNL1, COQ10A, BMP1, CCR3, MRPS33, MRPL16, RHCE, EEPD1, RPTOR, TEPSIN,
KLF13, WDR86, HOXA13, CUX1, FAM216A, TSLP, IFT70A, NLRP1, TMIGD3, PHPT1, KLF16, EXT1, EFNA2, DHDH, TBXA2R, DUSP18, PROCA1, ZNF432, VMA21, SPAST, HROB, TRIM25, ATOSB, SNN, NUCB2,
TMEM87B, PLAU, NUBP2, PIERCE2, TRAPPC6A, UQCC3, NEK11, KIAA1143, CYP2J2, POP4, TMED2, CXCR4, MST1R, CISH, ATP2A1, COL4A2, CHCHD5, TACC3, SH3RF2, DHX30, MAPK6, CSNK1G1, SH2D4B, EDDM3B, GHRL,
VPS53, C1GALT1, ERCC3, ZNF30, PLEKHA7, C11orf16, RAMP1, ALDH18A1, NEU1, DYRK3, ADCY10, SEC14L5, C22orf39, MFSD6, DBNL, DHX8, FBXO38, CAMK2N2, EBF2, GMPR, ALDH1A1, AGBL1, TVP23C, C9orf40, CRYL1,
MRPS27, KRTAP3-2, CKAP5, MYO1H, PRKACA, COX14, XYLB, LAMTOR4, TRIM28, LEFTY2, FURIN, SMAP1, SACK1D, PLEKHA3, SEC31A, CLDND1, MRPL50, CD37, GPS1, C19orf38, ADGRF5, IL1RN, BRINP1, FNDC1, TOR1AIP2,
FFAR3, PET117, CCDC127, ABTB3, MATN2, CHD1L, MAP3K13, APOM, SPATA6, FZD1, TCERG1L, SNX16, ZNF273, MIR9-1HG, NEUROG3, TRAPPC4, CACNA1F, LAGE3, SAMD12, DYNC1LI1, DUS4L, GLTPD2, ENOX2, BCAS2, PRRG2,
ALG13, STXBP4, MYH9, GLMN, POC1B, RTTN, WBP1, MCF2L2, RPSA, SPPL2B, DOK4, GJC2, SDHB, BUD31, CXXC5, CCS, ETV4, STPG2, PSME4, IGSF8, CIAPIN1, PTMS, NPC1, ZNF408, JUNB,
AGO3, ZNF331, DHRS13, SYCN, SULT2A1, TTC7B, TLE2, ASB13, AGBL2, FBXL18, BTF3, GPR35, NCAPD2, NKD2, ZWINT, TRAJ7, LNPK, FAM124B, DRC12, PTGES, KIFC1, WASF3, LANCL1, NKPD1, GLRA3,
IFFO1, VANGL1, ATP6AP1L, SCAMP1, MED8, TMEM117, CELF6, NUP62, SLC7A11, DCAF13, BOLA3, ACTR10, ERCC6L, GPX2, SNX11, RNF181, FRG1, EIF2S2, ITPA, BIVM, RAB4A, PRPF6, CSF1, AKAP11, SCRN3,
BTF3L4, DNAH14, ZNF225, FREY1, POFUT3, ZNF862, CDK8, EBNA1BP2, AKR7A2, IDH2, PRMT1, ZNF579, RECQL5, RAP1GAP, SBDS, DYNC1H1, RORC, NCOA5, DUS3L, P2RY2, ZCRB1, RAMP2, MARCHF2, CSGALNACT1, SUCO,
ERAP1, EPB42, CCR7, NME9, ZNF391, GABARAP, TRBJ1-6, DNAI1, ACSF3, VSTM1, ALOX5AP, CHD7, GPR162, RIMOC1, SSPN, ICAM2, DOCK5, KCNC2, MBNL1, ETHE1, DNAAF19, FBN1, UBE2H, ZKSCAN1, HOXB9,
TXNRD2, LEFTY1, DCPS, SUFU, AGO2, TIMM17B, CD276, ZBTB46, GAREM2, KCNH2, LGI1, KCNG3, TMEM239, BEX5, C6orf52, ECPAS, GARIN5B, HACL1, STAG2, DOT1L, PPP1R2, FOXH1, NEIL1, VPS13B, ROCK1,
GALC, ADAR, ATP5ME, INTS15, DHODH, ARHGEF1, ZFP1, TMEM74B, ZMYND12, COMMD2, PAFAH1B1, SLC28A2, NME2, FERMT2, ALLC, PPIA, NRARP, GTF3C3, PSMD3, NRBF2, DRC5, UBXN6, SOX6, VPS33A, SP4,
PLSCR1, UBD, SDF2L1, ARMC8, CERS2, SERPINB6, TIGD5, COMMD4, CLK1, C22orf46P, CD164, SLC29A1, NEMF, NBPF12, EDF1, STRA8, MYBPHL, BBIP1, RPL23, PKP4, CEP70, PRIM2, SRP19, CCNG1, SSC4D,
CUTA, MNT, ODF2, RUNX1, CMTM8, DPM3, POU5F1, ATP1A3, RAB5B, IDI1, CNEP1R1, FGF13, PPCS, PAIP2B, RRN3, FMNL3, HCAR1, RTL8B, TCP10L, IQSEC3, UROC1, GRK6, KHDRBS3, MIS12, SMC4,
C2, TRAPPC8, PPP2R2D, GMEB1, MIA2, METTL22, LRIF1, PIGX, OVOL2, VCAM1, CCNQ, FAM43B, PPP2R2A, CCDC51, PRAF2, HPS4, CTNNBIP1, COX19, NOTCH1, ALG1L2, ZNF84, FAM131A, LEAP2, NSD2, GBF1,
DZIP1L, FUT6, ASB5, MAGEA12, PEF1, DSC2, TBC1D31, INPP5K, TTLL4, ZNF800, PPIL2, PMEL, EYA3, CALML4, GPM6A, ENDOU, RAB5A, SOAT1, TTI2, LCP1, PGBD5, AXDND1, ZBED8L, ZFYVE9, WDTC1,
RAB27A, PLB1, RPL32, NICN1, APEX2, NALF2, SFRP5, IVNS1ABP, LMOD1, RSPH14, FRK, GXYLT1, PALS1, SSR4, KANSL1, RNF25, ZNF670-ZNF695, OPN1SW, EVI5L, AFF4, CPA4, RRP8, ENTR1, INPP4B, HSD17B14,
GTF2E1, THRAP3, STEAP1B, SULT1A2, HES5, IP6K2, GPRIN3, CHTF8, RABL3, ELAC2, HSD17B6, B4GALNT2, GAB2, ZNF586, ZNF142, KAT7, PRPF40B, HSP90AB1, KCNK5, GPHRA, BZW1, FDXACB1, AKT3, MED13, ZEB1,
DNASE1L3, LCTL, LIN9, HSPB7, TGFBR3L, DYNLL1, INTS3, CCDC146, MAPK15, CEP128, TINAGL1, ZCCHC12, WDR5B, DMD, PRKAB1, ALB, VPS33B, CRLS1, IL11, GLMP, ZNF213, ENKD1, GRM4, TTC12, DLX1,
ZNF462, MTERF2, BRMS1, MYOCOS, RBBP9, TIGD1, TPH2, SF3B5, MTREX, TBCA, SQLE, ARC, ZNF420, MRM3, PELO, RAB30, UGGT1, ATP7B, SHOC2, FIMP1, SPAG5, SLC22A23, ZNF195, PRNP, CNGB1,
RBMX2, PARP9, ZNF426, FRMPD1, STKLD1, SCN8A, PDE6G, C10orf67, MXD3, DNAJB4, HIP1R, LSM8, CTTNBP2, C6orf136, AEN, DMRTC2, NDFIP1, TRIM29, TRIM63, ARG2, ASH1L, SLC61A1, EPCAM, PEX16, MTX2,
UEVLD, POM121, NVL, RCE1, PARP10, TLNRD1, SLC35B3, ZNF578, ZNF763, CYFIP2, FKBP7, VXN, MMP24, XK, SRPRB, A4GALT, SPRR3, PEX12, NFAT5, DICER1, ERRFI1, HECTD3, ZNF76, STOM, NUCB1,
PHETA1, PLXNB3, NR1D1, STK40, PIK3AP1, CD300LG, PRKAB2, PTBP1, MRPL15, PANX2, TTYH1, OOSP1, FADS3, WFDC3, PPP1R36, ANKH, HGFAC, EXOSC7, DIAPH1, GLI4, LRP6, ABCC10, SERPINA7, HNRNPA0, MUL1,
CD248, TNIP3, RSPH3, FBLN2, PIGY, TMX4, TAB2, RAB37, SMYD5, ADAT3, P4HA1, PGGHG, RHOJ, FAM89B, HELZ, STARD8, AQP10, CD320, SULT1C2, TMEM44, KIF20B, MAX, KIRREL2, KIF17, CERK,
FGFBP2, FOXA1, HOXB1, IL32, RCBTB2, TAPBP, SLC26A10P, ADPRHL1, MED30, CYSTM1, FAM3C, GBX2, RAB3IP, RAB3GAP1, TMEM231, MACROH2A2, BAK1, TIAM2, GATA4, DBNDD1, ZNF320, H2AC12, F2, FOXK2, FAM131C,
LTBR, SYT17, ERLEC1, LIPT2, ANKRD31, MMAB, GRHL3, CRISPLD1, MLF2, CFAP91, WSB2, NOX5, PTPRG, NRROS, ARHGEF38, LSM6, SLC23A1, RALA, CD82, VPS52, PSMB2, DNAJB2, ATRN, USP46, ATAD3A,
FUCA2, ARL1, RHOF, GINS3, CORO2A, ZNF268, TBXAS1, FARP1, NDUFA10, ECHDC2, WDR77, OR2F1, TERF2, PSMD6, EVL, RHOT1, H2BC12, SLC16A1, ZIC3, CHID1, FIGNL1, DCK, DDX60L, ZNF324B, SFXN1,
PHF10, RPP38, CFAP69, CASD1, TAF12, NEURL1B, TBC1D16, RING1, INPP4A, GNB1L, SUV39H1, CYP26C1, SH2D7, CWC22, NNMT, FBXO30, CATSPERE, SLU7, KLHDC4, TMEM68, ROPN1B, CSRNP2, CC2D1A, MID1IP1, LIPT1,
FASTKD5, ZNF324, FAHD2A, FBXL7, GTPBP8, CPEB1, VPREB1, PHAX, H2BC13, BCAS1, TRPC3, SNAP23, MFNG, RXRA, IFT122, CLBA1, CYSRT1, PLEKHD1, EDAR, XPC, KCNK2, ARFGEF3, IL7R, AMOTL2, SERPINH1,
TUT1, CCDC34, DSG2, SRSF7, SELENOP, DPPA5, SMIM35, ANKRD35, PCDH8, DENND11, NEDD8-MDP1, ZPR1, GPR137B, SCN9A, ECE1, ESRRA, ARHGAP10, CYLD, ST7L, MADD, AURKAIP1, ARHGAP9, MOGS, SLC25A33, PAX5,
PBX2, MCF2L, MT-CO3, SLX9, ATP5PB, SNRPD1, MARCHF10, ZNF584, ECSIT, TMPRSS3, RNF207, RHPN2, POLR1H, SCNN1B, EZH1, PTX3, WFDC13, PAX6, TMEM250, PLAC9, USP49, LARGE2, OPRM1, POM121C, SLC30A9,
C1R, EPS8L2, RAB21, KDSR, SCG2, BCAT2, GOLGA4, GPN1, AP1G1, PSENEN, GNAI3, TMEM82, ZIC4, CAPN3, GLP2R, ZNF133, NFIX, ZNF12, KIF5C, ZDHHC11B, UBE2J1, HINT1, ST6GAL1, RASGEF1C, DRG2,
GDNF, IQGAP1, B3GNT4, IGF1R, B4GALT3, PHF12, LMTK2, ZNF540, ZNF844, HNRNPA1, FAT2, ZNF697, ASAP2, LRPPRC, PLXNC1, PEPD, AGAP3, RAB40C, NOS2, ZNF699, ZSCAN9, NFYB, CIMIP7, AIFM1, DNM1,
SDCCAG8, KATNBL1, SSH2, ABL1, DCAF11, PRR13, STIMATE, TENT5A, CARS1, HOXC10, TPM3, PSTPIP1, MTCP1, SNRPA, NINL, H2BC5, H2BC15, TPPP2, ST20, SSPOP, MCHR1, HMGCLL1, KIAA1671, APLP2, PDP2,
ELOVL1, SEMA3E, TP53INP1, BTBD7, IQCE, GTPBP1, TP53INP2, TRAPPC14, RAB32, OTULINL, KLK13, ESCO1, CRX, APOA1, ZNF681, AP1M1, RBM42, GUSB, LSM14B, TSNAX, SREK1, METTL14, GREB1L, DMWD, ZFP36L2,
ZNF684, MAP3K11, ATP1B3, FAM217A, XPO6, CMC4, GFM2, APLF, RIGI, KLHL40, CYP2E1, MRPL14, ANKRD55, SPRY1, KCNB1, TXNL1, STARD6, SS18L1, MYB, ART1, CCM2L, EPHB6, SHC4, DENND1C, TPRKB,
ARR3, PSMC2, SERPINE1, PYURF, PITX1, ADAP1, GTSF1, MXI1, APH1B, PLEKHG3, SLC4A7, VARS1, ZNF148, CLU, MCC, MRPL4, PICALM, COMT, LRRC37B, PGPEP1, SLC17A8, VSNL1, GNG2, GANC, AP4E1,
DHCR7, FRMD3, CLN6, CCBE1, STX1B, ATP6V1C2, PMM2, DENND4A, RNASEK, C18orf54, IL2RB, MKS1, SV2C, LOC400499, CHSY1, WWOX, NDUFS1, ZNF134, RAB5IF, NXF1, NUMA1, OLR1, PDIK1L, ZNF691, TRAPPC13,
POLE4, GCH1, KDM3A, TMEM116, GNPDA2, MAOA, WHRN, NGRN, RNF212, ANKRD36, ZNF785, MTM1, NHP2, RAP1B, FGF18, PRDX2, SAMD10, ADAMTS19, BATF, CSAG1, SHANK2, CCDC74A, SERPINI1, EOLA2, TMEM64,
CSRP2, CCDC6, RASSF6, RCSD1, SVIL, NPTX2, DSTYK, LOXHD1, SLC22A11, YBEY, NMRK1, UBQLN1, SMAD9, MS4A15, HDAC2, PODN, ZIC2, CELSR1, MAGIX, CEP170B, LYPLA2, PIGK, CPXM1, TRAF4, SSR3,
SPART, H3C1, KPNB1, NT5DC1, MATR3, FAM86B1, APPBP2, MAP7D2, HGH1, B4GALT5, AURKA, LRTM1, TAF4, EIF2A, LCMT1, RFXANK, LONRF1, SCLT1, NPAP1, PPP3R2, RAB4B, WIPF2, ENTREP1, CLDN3, RALGPS2,
ZMAT3, SLC9B2, ZNF581, ATP5MGL, RPP25L, TCAF1, PTPN7, PNPLA2, DDA1, CCDC190, BAIAP2L1, RESF1, NDUFS8, CEP152, EIF3E, BEST1, ARRDC2, UNK, PAXBP1, DONSON, SERINC5, CYTH3, HOXC4, EVA1A, BCL2L1,
SGK2, GP1BB, TREM1, FAM227B, EMILIN2, LIMA1, KCNIP3, WDCP, ODAD4, ERV3-1, ANKRD44, SDR16C5, STON2, ZNF318, CUEDC2, RMDN3, PPP6R2, DPEP2, SLC22A7, FBXO22, INSL6, EPAS1, FIS1, PEX5, PAOX,
ZFAND5, PHF23, PEDS1-UBE2V1, PPP6C, MBP, DMPK, CT45A10, MYLK3, LDAF1, GRM1, TF, CRKL, WASL, CYP2S1, NPM3, TNFAIP1, HECW2, FBXO32, FAM3A, SLC5A6, ACD, CEP290, TAC4, ZNF449, PEX10,
TAGLN2, PARPBP, NPTX1, MGAT1, WDR76, CCDC80, C3, RNF139, ZG16, IRAG1, FLNC, TXNDC5, ARPC5, KATNAL1, MBLAC1, TAPT1, ARL4D, KIF7, LCN2, PTGER3, GET4, UBXN2B, TBC1D10C, BPGM, FAM76B,
ISLR2, S1PR4, DDX42, AFAP1L1, PAPOLG, BSG, CTDSPL2, GSTM5, SYCE3, PODNL1, KRT36, TVP23A, WDR83OS, ACSM4, CCRL2, GREB1, FAM86C1P, RTCA, SLC10A3, CREB3L2, LRRC56, OTUB2, NAPRT, ANTXR2, MYZAP,
PTPRCAP, FNTB, SEMA5B, UBE2W, MATN1, DNASE1, TOPBP1, SAFB2, RASGRF1, PLVAP, PARL, CAB39L, ZNF185, MAP4K2, COPS2, SLC16A8, AKR1C3, ALG5, TRIM16, LHB, ADCY9, SEPTIN4, ATF5, ESPNL, SMG8,
USP38, NANOS2, TMEM35B, PLSCR4, LYNX1, AIMP2, ISY1, MYBPH, FBXL19, SLC30A6, ZNF321P, DGKD, ZNF92, VPS8, CNTROB, VPS39, COQ8B, UPB1, GAD1, TSPAN19, CES5A, IGFBP4, ZFR, ACSL3, KMT2E,
PBX3, SCP2, POLR1B, PUS7, TM4SF5, TTL, MYO18B, POLE3, TGIF2-RAB5IF, HSF2, PKN1, TUBA1A, COMMD3-BMI1, DDX46, HES2, HPS5, PPP1R3C, ZNF385B, CCDC61, BMAL2, TSC22D4, TICAM2, CRYM, CD72, KDM4B,
SMCO1, PRR27, SOS2, PRODH2, TRADD, STXBP1, AGR3, PLEC, MMS22L, S100A13, DOC2A, LYPLAL1, SH2D2A, R3HDM4, ESCO2, MRPL58, RTL10, ZNF561, ANKRD53, CDC42EP5, TOMM7, CUL4A, UBXN1, CRISP1, KAT6B,
SLC20A2, UGT1A6, GRAMD4, WIPF1, SMIM12, FAM135A, TNFRSF6B, AP3M2, H2BC17, MYO7B, NNT, MORC2, EGR3, STK3, GPI, TRIM69, ZNF548, LHX4, AKR1C1, SYNJ2BP, COL4A3, PPP3R1, TRMT6, NCSTN, LSM3,
XPNPEP3, ATG4C, FOXQ1, AP2A2, PAPLN, MRPL46, WFDC8, SAA2-SAA4, RHOH, PIK3IP1, ARL6IP6, ASMT, TTC16, WFIKKN1, IGF2BP1, BANK1, FUBP3, MSH6, EIF2S3, XKR8, PALB2, EML6, STEAP3, LOXL3, SLC9D1,
LYPD1, MAPK14, GEMIN8, TIMMDC1, ZNFX1, DDX27, MT1X, OSCP1, GYG2, RPL36A-HNRNPH2, DNAAF10, EQTN, IL10RB, RAD18, PARP1, LRRC75A, KXD1, HSPB2, TTC19, KIF9, OTUD7B, CCDC191, CNTN2, CFAP36, MICU3,
FAM133B, POLR1D, MICALL1, TPCN1, STEAP2, NUDT19, SERAC1, AIFM2, TJP2, CHMP3, MAML1, MEX3A, CETN3, SYF2, PPM1K, DHRSX, PPP3CC, CRADD, CEP104, H2BK1, ZNF714, TSEN15, MRPL13, CC2D2A, AKAP17A,
SON, RPLP0, RARA, FOXD3, TLE4, HAX1, SLFN12L, SOX9, TMED5, MMRN1, SMIM23, TRIB3, ANP32E, EFR3B, NUP155, YPEL3, CAP2, ZCCHC14, HNRNPU, SPAG7, GYPE, TEKTIP1, SLC37A2, RESP18, SLC38A3,
GARRE1, NOS3, HIVEP3, MOK, PAK1IP1, CYP11A1, VIM, DHRS2, SH3GLB1, PNPLA3, ALYREF, TCHHL1, AQP3, CLCNKA, EPG5, IL21, DEGS2, AKAP8L, TMEM233, PARVA, CRIPAK, CACHD1, CXorf65, VAMP7, RMDN1,
ENDOV, TRIML1, UBR7, SF3A1, ADGRV1, NAAA, TARDBP, TSHZ3, DIPK2A, MPZL3, NECAB3, LDLRAD2, UQCRC2, SMPD4, ZNF410, INTS2, ADSS2, TRIM16L, ASB8, WDR45, MPZL1, PCSK6, PELI2, NOL8, RPL28,
HEPH, MIS18A, GINS2, NSUN3, HEATR1, UCK1, ENOSF1, RLIG1, GYPB, TMEM145, RGL1, SMG6, SAP30L, DHX15, RNF157, NDUFA11, SERPINA9, FAM218A, SRSF9, MAP3K7CL, CPLANE2, TRIM47, GPR20, PEX26, RMND5B,
RALGPS1, NEDD8, STT3B, MTHFD1, THUMPD3, WNT1, CENPBD1P, ELOB, CD81, HIGD1A, E4F1, BCL2L2, ARFGAP3, FBRSL1, GGT7, A2ML1, TTC7A, CLCN6, NRN1L, CCDC50, NELFA, UBE3D, BAHD1, PIK3R1, ARHGEF37,
NTHL1, NAPB, RIN1, ZNF598, TRAP1, TMEM102, FANCD2, PBOV1, LUC7L3, RGS10, CYB5B, NDUFB9, PDGFB, RAB18, CST6, PITPNM2, SQSTM1, KCTD9, METTL9, SNCB, SELENOK, SEMA3G, SLC12A4, CAPS2, ZNF14,
DNALI1, LRRC36, RNF222, ZNF287, MMP17, SPNS3, GAA, MBD3L1, FBXL5, IFNGR1, SDCBP2, SNED1, CCDC13, PNKP, POLR3K, VRK3, ARPIN-AP3S2, MYO7A, PSD4, PTGS2, BOK, TDH, ITLN2, PDXK, EXOG,
EXOSC10, RNF217, CEP295, DNASE1L1, UNC45A, KCNC3, H4C1, SENP1, C1orf21, KAT5, IMPA2, TMEM201, GSK3A, WDR55, MFGE8, CHN1, TMEM106A, SUGP2, TMEFF2, LYAR, DTWD1, RALGDS, NKX6-1, MAOB, SIPA1L3,
MSL1, YBX3, PTGR2, TAB3, STK24, MIER1, CDK2AP2, HMGCR, TMEM39A, OXER1, ZAP70, PDE4D, HTR3E, SDAD1, MRE11, FAM184A, APEX1, ADH4, C8orf82, UAP1L1, RPN1, NIF3L1, WDR19, RPS6, EP400P1,
HP, RBM22, KRT3, MAFK, WWC2, KRT79, GEMIN4, ATP2B2, MRPS25, SPECC1, PPP2R5A, EOGT, UAP1, UBE2T, CELA2A, LAMTOR1, RGS11, BACE1, TMEM63A, C22orf23, ZNF189, NACC1, PPFIA1, KLC3, SLC30A4,
TAPBPL, ABCC5, UBE2R2, COL9A3, SCARB2, ATMIN, AZI2, SLC39A13, FAM217B, C10orf143, RYR1, GPAT3, FAM234A, PPP1R15B, FHIP2B, LDB2, P2RY1, HELQ, MAP2K7, MYO19, ZNF664, ANKUB1, CLPX, PDCD5, BTBD8,
BASP1, KRABD3, PDCL3, FAM161A, ORMDL2, BOD1L1, UCKL1, FAM124A, ASPSCR1, FRZB, BCL9, ZNF507, SYAP1, FAM221A, AVPR2, SLC12A5, KIF3B, MFRP, ANGPTL8, RC3H1, MIEF1, ORAI1, PARP12, IGHD5-12, RFFL,
NDUFC2-KCTD14, MFN1, WBP4, GNG3, ZNF511, LRP12, TRA2B, SLC35B1, JPT2, SCLY, IKBKB, ELOVL3, SLC13A5, ZFYVE19, TFPI, LIAS, IMPA1, FAM24B, GTSF1L, PTCH2, GSR, RINL, JUND, ESPL1, CDCA5,
PCSK7, AMIGO3, SLC51B, TOMM22, GHRHR, SRMS, KCTD10, RSRP1, CGGBP1, ABCB8, CARMIL1, ZBED4, FAF1, POP7, DAO, NCK1, PEX6, LUC7L, SCGB2B2, CTDSP2, SEMA3A, LMNA, ADGRG6, MAP9, KRTAP2-4,
GNS, NIPAL3, FCHSD1, PUSL1, NCAPH, MCM5, MOB1B, ZZZ3, GOLGA1, C5orf58, HOXC5, CEP20, GRIN3B, XPA, CRLF1, PUM2, MRPL34, PCYT1B, ISOC2, FRRS1, ATF1, PLCD1, GNE, SEPTIN1, SAT2,
SAMD14, MAML3, RTN2, WDR37, B3GNT9, UBAP1, KLHL36, ZNF239, TBX2, SNRPC, UBIAD1, KAT2B, ZC3H8, GAPDH, PDPR, PPT1, FEM1B, WDR35, MRAS, TPK1, UCHL1, EXD1, VPS36, MTF1, LYL1,
BBS1, DYM, SHFL, PRKAA1, CENPH, MAP1LC3B2, TRIP11, SCGB1A1, OIP5, PDLIM5, NR6A1, FLOT2, SPACA4, TCEAL8, HSD17B2, WDFY1, HMBS, CLK4, LGALS9, PCDHGC3, PFKP, GNPAT, MAGED2, IGF2BP3, CFAP52,
SEC11C, FAM76A, FDX2, ZC3H4, NUAK2, INO80B-WBP1, AP3M1, IFFO2, RASIP1, BPHL, PIM3, ZFTA, MLXIPL, PA2G4, TTC4, SLC15A2, SHLD2, EIF5, AP1S2, ITGB1BP1, NAXE, ACTN4, FBLN5, BIN1, VEGFC,
NANS, ARPC4-TTLL3, FUT7, PABPC5, CCDC174, EXTL3, DIP2A, MEMO1, MCPH1, FANCM, EGR1, ITGB1BP2, TMEM41B, DAPK2, PLXNA3, STK32C, RPS15, ZNF805, TGFBR1, UQCC5, GADD45B, CENPF, HMGCL, DUSP22, UTP25,
SYNGR1, TMEM256, MRPL11, AFF3, OLFML2A, TRERF1, NAF1, PHF6, STX18, QSOX2, TRAJ31, GKN1, CCDC124, CAMTA1, TUBA1C, ARID3B, DOCK4, CNNM4, C3AR1, ZNF780B, WBP1L, RPA2, PDK3, PIEZO1, FANCG,
ZNF174, SLMAP, PSTK, WDR87, ACAA2, ANKAR, ADCY6, MRPS18C, CENPW, CCDC3, FHOD1, BLOC1S5, RREB1, TEAD1, FKBP15, CEP44, OXA1L, ZNF383, ZNF614, FAIM, CTNNBL1, MARF1, STAG1, FHOD3, MS4A7,
SLC8B1, PAM, ABHD16A, TH, PSMA6, SLC26A8, UFL1, RBIS, PIK3C2G, PSME2, MYO1F, ZBTB41, SUGCT, KRT86, POFUT4, FGF5, MYL10, HSPD1, GOLGA7, ANKRD13B, TRIM14, KCNK6, SYVN1, SLC60A1, ADAMTS9,
ICE1, IL12RB1, DZANK1, CPA5, CNGA3, RER1, TRIM56, RYR2, ZNF516, AGPS, FGB, PPM1N, PCBP3, MTTP, ZNF503, ZNF736, COXFA4L3, FAM168B, LOXL1, COIL, CREB3L3, CISD1, ARMC1, ANHX, AP3D1,
TMT1A, RILP, TMEM177, NFIA, PHLPP2, URGCP-MRPS24, TMEM100, SARS1, FRMD6, USP28, MPRIP, TMEM156, IYD, CAPNS1, CHKB, RPRD2, RPGRIP1L, APBB2, USP41P, ITGB4, PDLIM7, RILPL2, SNAP29, AHSA1, ZNF628,
KRT4, IRF1, IFT54, SLC51A, TNS1, MFAP1, RHOA, FAM168A, CIDEB, METTL2A, ARL2, MCM10, MYLIP, UTP20, LRRK2, NPDC1, CHMP6, WDR33, PPP1CB, TAL2, TMEM130, SFSWAP, NUTF2, RCOR1, ANXA2,
SLC52A2, NODAL, WDR54, ANKMY1, TSSK6, LRIG2, PLPP6, PRKCA, AHI1, HNRNPR, EHF, RPS14, SLC35E3, ATP8B1, IRF3, NCAM2, SLC26A5, TRIM6-TRIM34, NKIRAS1, TRAPPC2L, ZNF165, CPTP, GATAD1, MEN1, ATG4D,
TTC24, STX17, TRABD, STX11, CAD, UNC119, PCYT1A, RASSF4, H2AZ2, MATN3, CUL2, LY6D, DLG5, SPSB2, CENPB, NAA35, COL6A3, SURF1, ADM2, DKKL1, USP3, FGD6, TXNDC16, TOB1, KMT5A,
CYGB, LMBRD2, PPP1R8, LIN52, ANKFY1, SLC25A44, RHOC, CARMIL3, PLEK2, PHYH, PHF8, HADHA, CHMP5, EIF4E3, ACOT7, IL4, GPR157, NME5, PPME1, PEX11A, ZNF221, ANXA11, DRAM2, WDR91, TMEM11,
BAIAP2, RPRD1B, SYT6, LRIG1, COL5A3, ALKBH4, GTF3C5, ATXN10, UNC5A, SLC10A4, GLI2, KGD4, FAM221B, PRPH, STOML1, APCDD1, FAM162B, FZD6, HJURP, RTRAF, ATF6, VAMP4, ILRUN, H2AC18, RELA,
AMZ1, PIGQ, KLF11, KCTD11, MSH4, DGKE, SLC25A26, CEP68, ADGRG1, ZNF512B, RRP7A, SYNJ2BP-COX16, TRNT1, GDPD4, DMTF1, C8orf74, GPC6, PTPN9, SNRPB2, TMPPE, MDK, PPP1R1C, MYLK, ITGA2B, PRG4,
FOXL1, ZBED3, CEBPD, SGSH, CYTH1, ULK4, NAA80, PTPRH, MYCBPAP, NEURL4, UHRF2, CFAP57, PLCB2, RAI14, ZNF546, KLC2, LRRC70, SH3TC2, BCL2A1, TRNP1, HMGN5, KCNK12, AJM1, DYRK1B, PIWIL1,
ERH, LYST, GMPR2, IL11RA, TBCCD1, C1QL4, CPA1, SRSF2, WDR81, PLEKHO1, KCND3, DGKQ, DERPC, PLS3, GON4L, CYP24A1, ING4, RNF2, KBTBD3, RASGRP4, TAF13, COX6A1, BEND5, PER3, NDUFA2,
PSMC6, MYBBP1A, ARHGDIG, MBD3, PARP3, CELF1, BAZ2B, MIX23, THOC3, DRC11L, COL23A1, SLC38A11, DHCR24, TBCE, SCAI, TIPIN, H1-10, TRAV13-2, VPS29, PRND, LNX2, ANKS1B, RTBDN, MSI2, FZD8,
ARHGDIB, NFATC1, NSA2, CUZD1, MBL2, IFNAR2, STK38L, MNX1, TES, SLC17A1, APLN, SPSB3, RPS26, ZNF613, CLNK, ARMH4, ADRA1D, C4orf46, KCNQ3, PRSS27, DHX32, PAXIP1, ATP6V1C1, CDKN1B, KRT13,
SYMPK, DCUN1D3, STAT1, PGAP3, WDR46, BEND6, NUP62CL, P3H2, GLYR1, STRN, TNIK, KLF7, GADD45A, SERPINB2, TAL1, KCP, AMMECR1L, ARHGEF18, AKAP13, CILP, HOXC9, RNF167, SYP, EIF3L, ARHGAP42,
PRR3, APAF1, SNCG, CFAP410, NDUFAF6, MAN2A1, TSPAN7, ARSA, SLC26A9, MMADHC, MTERF4, IFNGR2, ABCA3, SLC71A3P, NUDT6, PRKRIP1, EDC3, TMX3, OXNAD1, CORO6, METTL3, LASP1, CDKN2A, LCMT2, HIP1,
N4BP3, COX10, RASSF10, HAMP, RBM28, MSANTD1, PCNX2, TFF1, THOC2, EHD3, NDRG2, GSTM4, CCNI, YIPF7, CMTM7, ILK, SNX30, MORN4, XIRP1, PLPBP, CSPP1, HEG1, MPP2, HIVEP1, RXFP4,
AGTPBP1, GMIP, MFSD8, FOXK1, ARID4A, RAN, GABRE, ICAM1, SPSB1, METTL21A, SMIM10L1, SAMTOR, RBM6, CTBP2, PRR25, ADGRE2, LHX6, C8A, CPSF4, STX16, SPACA6, PTPRF, CATSPER1, RPS6KL1, MBD4,
SLC22A31, GCK, FCN1, LSG1, LILRB1, PKIA, CFAP276, SSU72, NTAN1, WDR83, SPO11, NRIP1, LMAN2, ANGPT2, CHD9, STYX, KCNH4, CEP83, RUFY2, FBXO24, LETM2, TAFA2, GARNL3, VPS51, FBXO8,
BCL6B, TPBG, EIF4EBP3, PTGS1, OTUD1, ZFAT, ADO, EME1, OVCH1, MEGF10, FAM234B, IRX2, FITM2, ATIC, ZMYM2, SUGT1, RALGAPA1, SCARB1, NECAB2, PSAP, CRHR1, MARS1, NIFK, DCP1B, SCD,
PDE7A, ZNF655, CCDC142, FMO1, LAMC3, SOAT2, IDNK, PABPC4L, NCR1, CHL1, ITM2C, FASN, EIPR1, RNLS, MYNN, SF3B1, CELF3, AQP11, TMEM258, DVL2, STRN3, CHRNB4, SPIN3, CHEK1, ALOX5,
RPS24, THAP4, RMND1, SPTBN2, KNOP1, PRKAG2, ABHD11, SEPSECS, DAAM1, HYAL2, KCNE5, TNFRSF25, NT5E, ST6GALNAC4, FAHD1, NR2F6, DDIT3, DSE, PRKAR1B, CAP1, IPO7, VARS2, CIC, RAB15, MINK1,
FYCO1, WDR48, SPIN1, EMC1, NCOA6, NDUFV3, TP53I3, FRMD8, NXT1, TIMM13, PMPCB, METTL25B, GPS2, ESYT3, PIK3CB, ZNF512, CARF, DMTN, SLC38A2, CAV2, ENAH, EREG, ETNPPL, U2AF2, TFF3,
SOX13, HSBP1, RBSN, PGRMC2, BMP8B, GUK1, TMEM41A, USPL1, FLAD1, SNRNP35, WNT9A, NUBPL, RSL1D1, ABL2, BAG6, RCAN3, SPPL2A, RARG, CCT6B, RPL37A, EN2, SBK1, TEX48, INPP5A, IL7,
PRDM8, RAP1GAP2, PRCC, RDX, KPNA6, NFE2L1, DDX24, DAPP1, MTHFR, MYCT1, ERVW-1, SDHD, GDPD5, CLUH, TOM1, ANKRD28, TTLL5, HOXB6, GALNT2, ICE2, NAA40, MCRIP1, CCNH, OSR2, KCND1,
LUZP1, ADAMTSL3, BHLHE40, ARHGEF39, FZD9, IGLV5-37, DNAJC25, LAMA4, ZNF652, MEST, SUSD1, TCHP, KCNAB1, EFCAB10, GPX4, IFIH1, IL13RA1, RPS27A, GDF9, QTMAN, BACH1, EPM2AIP1, ITGAE, KIRREL1, DDC,
UQCC1, CHST7, TNN, ZNF565, LIN28B, EPB41, INTS7, PSD3, CCT7, AFP, LZTFL1, GLS, TMEM278, UGT3A1, LMF1, ZNF235, POLR3B, NBDY, RNF40, RRAS, MTMR4, NACC2, SUMF2, SEC61A2, ZNF202,
CELSR2, TMEM101, TMEM167A, ZFAND6, HLA-C, GPR155, ELP5, CDK10, LTO1, OTX1, POU2F2, CDS2, ACVR1, ARFIP1, CEP89, LPIN1, UTP11, CAMTA2, ARL14EP, HESX1, MBNL2, DHRS7, GALNT5, CCT5, SYN1,
XPNPEP1, VEZF1, MSMO1, FANCL, RHBDD3, TYMS, COMMD1, IFTAP, C6orf132, SLC28A1, LGR5, AKR1A1, RNF31, DYRK4, TNFAIP2, KASH5, SUN1, TDRD7, CHRNA6, ZNF669, UFSP1, PRSS16, ZNF81, SFN, CKB,
EIF4E2, FARSB, CDK13, NOP16, ULK2, COL18A1, PPIL4, RPLP2, PODXL, NFATC3, KPNA1, TRIB1, HERC1, NOSIP, GRAMD2B, ZSWIM1, PGBD3, NEK3, ZC2HC1B, MEGF8, KCNH6, WDR43, CALHM3, MECOM, MMP28,
UGT8, GOLGA7B, PACRGL, GOSR1, UBASH3B, HNRNPH2, ARHGAP30, PHKG2, MRTO4, CRNKL1, E2F4, THAP6, KCNN3, LRRFIP1, RUBCNL, AFDN, TMEM200B, WNT2B, CNPY3, RPL18A, SYNGR3, PHF1, GGACT, NARF, ANKRD13A,
SLC29A3, LSM10, MRPS17, LAS1L, ATAD2B, FAM186A, EHMT1, RNASEK-C17orf49, CCDC77, ZNF414, KLF4, BYSL, CHURC1, CIAO2A, DIAPH3, ZNF197, ZNF317, NPPA, STOX2, BCAP31, EPN1, ACBD4, ISYNA1, GORAB, FBXO4,
FIRRM, CAPN10, TMEM65, EVI2A, MS4A3, TBC1D5, MUC3A, ZC3H12A, COL5A1, NPC2, ZNF214, IPO4, DYSF, SOX2, C2orf76, SCIN, TMEM229A, AP3S1, CENPS, CCDC28A, DYNLT2, LHPP, SMYD3, GPATCH4, KRT15,
KRT73, SMG1, TMEM126A, PGC, ITGAD, KLHL22, GYG1, PRPF18, USE1, VAMP1, CDRT4, SNRPD3, PIGG, PCID2, TIMM17A, BCDIN3D, UTP23, LMNTD2, GPR146, DNAH9, NUTM1, KIFC3, RPL10, SRGAP2, ZC3H7B,
MITD1, FANK1, MYMX, SLC6A12, CADPS, DEPDC5, SUN5, ARHGAP45, SIN3B, IRAK1BP1, PITPNM3, THEM5, C1GALT1C1L, SHISAL2B, CWC15, VPS25, OLFM2, E2F6, ZNF678, ZNF473, ADRM1, NSUN2, CCDC181, GPAM, HERPUD2,
JPH2, POC5, C20orf96, MRPS26, C1orf198, TM2D1, SCARF2, HTD2, CNOT7, NCK2, NBEAL2, GPBAR1, CFAP210, CXXC4, DPAGT1, CC2D2B, MND1, IQCB1, STX12, CEBPZOS, FAM114A2, TRIP13, ZNF280A, RAB34, NTNG1,
GAB1, USP11, HEY1, GATA6, ATF7IP, NOB1, TMEM229B, ANKRD42, TRAJ40, WDR75, GOLPH3, SEC24C, ZNF746, PPIP5K2, PLIN5, TTC5, WDFY3, MRI1, CYP2R1, ZBTB40, KRT9, KHK, TRPV2, SEC61B, BDP1,
TCF20, AKT1S1, GATD3B, WDR20, CHRM1, PCSK5, RAB3B, PARVB, GFOD2, ZBED5, PKMYT1, CLUL1, HAND2, IDE, RHOT2, CGN, FABP5, PPP6R3, ZKSCAN3, NALF1, MYDGF, KRTAP3-1, RNF175

Transcription factor: NR2F2 (nuclear receptor subfamily 2 group F member 2)
